Transcription factor: BNC2 (basonuclin zinc finger protein 2)
Species: Homo sapiens
Database: ChEA3 tissue library, lymphatic
Content: genes co-expressed with the factor in samples of this tissue

Co-expressed genes (300):
DDR2, RGS22, ALDH1L2, ADAMTS12, LCA5, SULF1, SEMA3C, PRRX1, COL6A3, TEAD1, PDLIM5, COL12A1, COL14A1, EPYC, GALNT5, FZD1, IGF1, CGB5, FNDC1, IGKV3OR22-2, FBN1, FAT3, RASAL2, ERLIN2, FAP,
FREM1, DYNC2H1, SULT1E1, SFRP2, PRDX3P4, GPC6, VGLL3, SFRP4, FSTL1, IGFBP5, THBS2, CCDC102B, PDE5A, POSTN, MATN3, MITF, SYNPO2, COL10A1, DKK2, SPARC, PARD3B, KIF13A, ANTXR1, CALHM5, SH3D19,
RNF180, POGLUT3, ST6GAL2, RP11-753G20.2, TRPC1, LUM, KIRREL1, SH3PXD2B, COL5A2, MXRA5, PARVA, SPRED1, CAMSAP2, RBFOX2, DST, DZIP1, PRDM6, EDNRA, ALDH7A1P2, PCYOX1, FKBP14, IGHV3-71, GRIA2, CALD1, ASPH,
PHLDB2, FIGLA, AC013461.1, ADAM3B, PPP2R3A, RAB23, BTC, ARHGAP21, PLXDC2, EEA1, ERC1, LTBP2, EGFR, VCAN, MET, COL11A1, ANKRD50, SLK, SCG2, FERMT2, PDE3A, BICC1, LIMA1, LPP, BMPR2,
DAB2, INHBA, LOX, EPHA3, CYBRD1, HSD3B1, EPS8, TIMP2, HEG1, ADAMTS16, COL1A2, RUNX1T1, GXYLT2, KITLG, DNALI1, OSBPL1A, IGHJ1, PCDHB14, DPYSL3, CCDC80, OLFML3, SGCB, OFD1P4Y, HMCN1, UPK1A,
NFIA, KATNBL1P5, FMNL2, ITGBL1, CALU, TPBG, ITSN1, PMP22, PKD2, GJC1, PALMD, CLMP, HIGD1AP6, DIRC1, TWSG1, AFAP1, ZFHX4, CHST3, EBF2, TJP1, NCKAP1, ASAP2, NTAN1P3, COL3A1, PTK2,
ARPIN, UBTD2, NCS1, USP53, VCL, ADAM22, BOC, TBX18, MPZL1, TRAJ19, SERTAD4, MBNL2, CYP1B1, ADAMTS3, COL5A1, NTM, SPARCL1, HRH1, EDIL3, CLIC4, LEPROT, RHOBTB3, SNAI2, LAMP5, CNRIP1,
PYGO1, FNDC3B, FAT1, DLC1, C1orf198, FAM114A1, EPB41L2, DIO2, AC090094.1, PDZRN4, PICALM, ABCA9, AC007618.3, RASSF8, SEC31A, ABCA10, ZNF385D, ADGRA3, PRKAA2, UACA, FGFR1, MSRB3, ANO1, LRRC17, MARVELD1,
SGMS2, KANK2, DIAPH2, ARHGAP20, MTND1P16, COL25A1, PALLD, WLS, RGS7BP, NFIX, LAMC1, GPR156, ABCC9, PTPDC1, MAP1B, MN1, DRD1, GNAI1, MYOF, TMEM47, WASL, MPDZ, RP11-358D17.1, HOXC9, ENAH,
SCHIP1, SPAG9, PRDM5, AC023283.1, ROCK2, SGIP1, ANO6, MYO1D, JCAD, SGCD, ATP2A2, SFRP1, VKORC1L1, SCARB2, HOXC8, ZNF423, GOLIM4, GOLGA4, KTN1, RUSC2, BPNT2, SPIRE1, EVC, WWTR1, RNF217,
MAP4K3, EXOC6B, ZFYVE9, FAM20B, ANK2, FHL5, GPX8, FILIP1, MFAP5, APCDD1L, FBLIM1, ALCAM, TSHZ2, ESYT2, HHIPL1, NFIB, MMP2, GLI3, PDGFC, FILIP1L, CRYBG3, SVIL, ANGPT1, TTC3, CDC42BPA,
CDON, NID2, FNIP2, CORO1C, SPRY4, ZNF454, COL15A1, FGF14, MRAS, WWC2, AMOTL2, PDLIM4, PREPL, SBSPON, BACE1, ECM2, PDE1A, ZNF300P1, SNX7, CERCAM, TGFB3, TPM1, PPP1R12B, ITGB5, RP11-415D17.1
